microRNA set: GO0060218 hemopoietic stem cell differentiation
Species: Mus musculus
Database: miEAA, miRWalk GO mature

microRNAs (10):
- mmu-miR-7b-5p
- mmu-miR-1a-3p
- mmu-miR-195a-5p
- mmu-miR-181a-5p
- mmu-miR-124-3p
- mmu-mir-137
- mmu-miR-126a-3p
- mmu-miR-133a-3p
- mmu-miR-9-5p
- mmu-miR-126a-5p
